G protein-coupled GABA receptor complex
Mus musculus, Gene Ontology annotations

A protein complex which is capable of G protein-coupled GABA receptor activity. In human, it is usually a heterodimer composed of GABA-B receptor subunits 1 and 2.

Identifier: GO:1902712
Synonyms: G-protein coupled GABA receptor complex
Parent terms: is a G protein-coupled receptor dimeric complex; is a GABA receptor complex
Aspect: cellular component
Evidence codes: IEA electronic annotation; ISO sequence orthology

Genes annotated directly (2):
- Gabbr1 (gamma-aminobutyric acid type B receptor subunit 1): part of, IEA; ISO
- Gabbr2 (gamma-aminobutyric acid type B receptor subunit 2): part of, IEA; ISO
